# developmental pigmentation

Organism: Sus scrofa
Source: Gene Ontology annotations
Aspect: biological process
Evidence codes: IBA biological aspect of ancestor; IEA electronic annotation; ISS sequence or structural similarity

The developmental process that results in the deposition of coloring matter in an organism, tissue or cell.

Genes annotated directly (5):
- DCT (dopachrome tautomerase): involved in, IBA
- EDNRA (endothelin receptor type A): involved in, IBA
- EDNRB (endothelin receptor type B): involved in, IBA
- MITF (melanocyte inducing transcription factor): involved in, IEA
- SLC45A2 (solute carrier family 45 member 2): involved in, IBA; ISS

Further genes annotated to more specific terms (19):
BLOC1S3, CITED1, AP3D1, ADAMTS20, SOX10, ENPP1, RAB32, RAB38, ANKRD27, OR51E2, ATP6AP2, LRMDA, OCA2, BLOC1S5, TYRP1, MEF2C, KIT, AP1G1, CD63

Identifier: GO:0048066
Parent terms: is a pigmentation
Child terms with annotated genes: eye pigmentation (4); pigment cell differentiation (18)
